Organism: Homo sapiens
Source: Enrichr library GO Biological Process 2026
Set type: genes annotated to a Gene Ontology biological process
Resource: http://www.geneontology.org/

Genes (12):
- GLP1R (glucagon like peptide 1 receptor)
- ENG (endoglin)
- SPX (spexin hormone)
- ACE (angiotensin I converting enzyme)
- QRFP (pyroglutamylated RFamide peptide)
- OR51E2 (olfactory receptor family 51 subfamily E member 2)
- TAC3 (tachykinin precursor 3)
- CARTPT (CART prepropeptide)
- NPFF (neuropeptide FF-amide peptide precursor)
- TBXA2R (thromboxane A2 receptor)
- ID2 (inhibitor of DNA binding 2)
- AVP (arginine vasopressin)

Set: Positive Regulation of Blood Pressure (GO:0045777)
